Organism: Homo sapiens
Source: DisGeNET, all sources
Class: Disease or Syndrome

Score 0.3 or more (1):
- ADIPOQ (adiponectin, C1Q and collagen domain containing)

Score 0.1 to 0.3 (1):
ADIPOQ-AS1

Score below 0.1, mostly text-mined (14):
- ANPEP (alanyl aminopeptidase, membrane)
- PPARG (peroxisome proliferator activated receptor gamma)
- CDH13 (cadherin 13)
- CNR1 (cannabinoid receptor 1)
- CRP (C-reactive protein)
- MC3R (melanocortin 3 receptor)
- MC4R (melanocortin 4 receptor)
- SERPINE1 (serpin family E member 1)
- SELENOP (selenoprotein P)
- TNF (tumor necrosis factor)
- APPL1 (adaptor protein, phosphotyrosine interacting with PH domain and leucine zipper 1)
- ADIPOR1 (adiponectin receptor 1)
- RETN (resistin)
- NLRP3 (NLR family pyrin domain containing 3)

Disease: Hypoadiponectinemia
UMLS: C2675519
